Organism: Homo sapiens
Source: Gene Ontology annotations
Aspect: biological process
Evidence codes: IBA biological aspect of ancestor; IDA direct assay; IEA electronic annotation; IEP expression pattern; ISS sequence or structural similarity

Genes annotated directly (10):
- CHST8 (carbohydrate sulfotransferase 8): involved in, IEP PMID:10988300
- CHST9 (carbohydrate sulfotransferase 9): involved in, ISS
- CYP17A1 (cytochrome P450 family 17 subfamily A member 1): involved in, IDA PMID:22266943; IBA
- FDX1 (ferredoxin 1): involved in, IDA PMID:21636783
- GNAQ (G protein subunit alpha q): involved in, ISS
- PCSK1 (proprotein convertase subtilisin/kexin type 1): involved in, IDA PMID:32291281
- PDX1 (pancreatic and duodenal homeobox 1): involved in, IDA PMID:15862113
- PRKCD (protein kinase C delta): involved in, ISS; IEA
- PRKCE (protein kinase C epsilon): involved in, ISS; IEA
- STAR (steroidogenic acute regulatory protein): involved in, IEA

Further genes annotated to more specific terms (30):
AANAT, AKR1B1, AKR1B15, ASMT, CACNA1H, CYP11A1, CYP11B1, CYP11B2, CYP19A1, CYP21A2, DHRS11, FSHB, HSD17B1, HSD17B11, HSD17B12, HSD17B2, HSD17B3, HSD17B6, HSD17B7, HSD17B8, HSD3B1, HSD3B2, LHB, MED1, RDH8,
SCP2, SRD5A1, SRD5A2, SRD5A3, TSPO

GO term: hormone biosynthetic process
The chemical reactions and pathways resulting in the formation of any hormone, naturally occurring substances secreted by specialized cells that affects the metabolism or behavior of other cells possessing functional receptors for the hormone.
Identifier: GO:0042446
Synonyms: hormone anabolism; hormone biosynthesis; hormone formation; hormone synthesis
Parent terms: is a biosynthetic process; is a hormone metabolic process
Child terms with annotated genes: C21-steroid hormone biosynthetic process (11); androgen biosynthetic process (11); estrogen biosynthetic process (12); mineralocorticoid biosynthetic process (4); melatonin biosynthetic process (2)
